# PMC2787730__F12

Organism: Homo sapiens
Source: Harmonizome dataset PFOCR Pathway Figure Associations 2023
Set type: pathway

TNF- A-inducible genes that were specifically downregulated after DC treatment but not by C95 curcumin: the cell-adhesion pathway (Pathway Figure Optical Character Recognition, )

Genes (36):
- VCAM1 (vascular cell adhesion molecule 1)
- OCLN (occludin)
- ITGB2 (integrin subunit beta 2)
- JAM2 (junctional adhesion molecule 2)
- CD6 (CD6 molecule)
- SELE (selectin E)
- APC (APC regulator of Wnt signaling pathway)
- SELL (selectin L)
- PECAM1 (platelet and endothelial cell adhesion molecule 1)
- CD22 (CD22 molecule)
- SELP (selectin P)
- CDH5 (cadherin 5)
- CTLA4 (cytotoxic T-lymphocyte associated protein 4)
- ICAM1 (intercellular adhesion molecule 1)
- GLG1 (golgi glycoprotein 1)
- PTPRC (protein tyrosine phosphatase receptor type C)
- CD99 (CD99 molecule (Xg blood group))
- ESAM (endothelial cell adhesion molecule)
- SPN (sialophorin)
- CD40 (CD40 molecule)
- CD28 (CD28 molecule)
- TH (tyrosine hydroxylase)
- PVR (PVR cell adhesion molecule)
- CD58 (CD58 molecule)
- ICOS (inducible T cell costimulator)
- ITGB1 (integrin subunit beta 1)
- CD4 (CD4 molecule)
- CD226 (CD226 molecule)
- CD2 (CD2 molecule)
- ICAM2 (intercellular adhesion molecule 2)
- JAM3 (junctional adhesion molecule 3)
- ITGB7 (integrin subunit beta 7)
- ITGAL (integrin subunit alpha L)
- ITGAM (integrin subunit alpha M)
- ITGA4 (integrin subunit alpha 4)
- ALCAM (activated leukocyte cell adhesion molecule)

Study: PMC2787730
Link: https://pfocr.wikipathways.org/figures/PMC2787730__F12.html
